Corneal degeneration
Homo sapiens, Human Phenotype Ontology gene annotations

Identifier: HP:0007705
Parent terms: is a Abnormal cornea morphology

Genes with this phenotype in their diseases (1):
- COL8A2 (collagen type VIII alpha 2 chain): corneal dystrophy, Fuchs endothelial, 1 (OMIM:136800)
